Organism: Danio rerio
Source: ZFIN single-gene phenotypes, by affected structure or process
Aspect: zebrafish anatomy

Genes whose perturbation gives this phenotype (5):
- thraa (thyroid hormone receptor alpha a): (morphology) WT + MO2-thraa ZDB-PUB-121205-29; (increased distribution) WT + MO2-thraa ZDB-PUB-121205-29; (increased amount) WT + MO2-thraa ZDB-PUB-121205-29
- smyd1b (SET and MYND domain containing 1b): (decreased amount) smyd1b<sa15678/sa15678> ZDB-PUB-210508-1; (decreased distribution) smyd1b<sa15678/sa15678> ZDB-PUB-210508-1; (Z disc disorganized) smyd1b<sa15678/sa15678> ZDB-PUB-210508-1; 5 more
- mkxa (mohawk homeobox a): (decreased amount) WT + MO2-mkxa ZDB-PUB-091221-25; (decreased amount) WT + MO1-mkxa + MO4-tp53 ZDB-PUB-091221-25
- npl (N-acetylneuraminate pyruvate lyase (dihydrodipicolinate synthase)): (absent) WT + MO1-npl ZDB-PUB-181221-1
- twist2 (twist2): (lacks parts or has fewer parts of type lateral rectus) zf13Tg + MO2-twist2 ZDB-PUB-200423-7; (position) zf13Tg + MO2-twist2 ZDB-PUB-200423-7; (lacks parts or has fewer parts of type dorsal rectus) zf13Tg + MO2-twist2 ZDB-PUB-200423-7

Further genes annotated to more specific terms (6):
- aldh1a2 (aldehyde dehydrogenase 1 family, member A2)
- ctcf (CCCTC-binding factor (zinc finger protein))
- hspb1 (heat shock protein family B (small) member 1)
- pax3a (paired box 3a)
- pitx2 (paired-like homeodomain 2)
- six1b (SIX homeobox 1b)

Phenotype: extraocular musculature
Muscle system surrounding the eye.  The extraocular musculature is derived from the neural crest. The extraocular muscles assume their adult configuration between 66 and 72 hpf.  They differentiate contemporaneously with the eye vesicle, form precise anatomic attachments to sclera and bone, and are innervated by cranial nerves 3, 4, and 6.
Identifier: ZFA:0000511
Parent terms: is a cephalic musculature
Child terms with annotated genes: medial rectus (6); dorsal rectus (1); lateral rectus (2); ventral rectus (3); dorsal oblique extraocular muscle (3); ventral oblique extraocular muscle (1)
